protein xylosyltransferase activity
Drosophila melanogaster, Gene Ontology annotations

Catalysis of the transfer of a beta-D-xylosyl residue from UDP-D-xylose to the serine hydroxyl group of an acceptor protein substrate.

Identifier: GO:0030158
Synonyms: peptide O-xylosyltransferase activity
Parent terms: is a UDP-xylosyltransferase activity; is a catalytic activity, acting on a protein
Aspect: molecular function
Evidence codes: IBA biological aspect of ancestor; IDA direct assay; IEA electronic annotation

Genes annotated directly (1):
- oxt (peptide O-xylosyltransferase): enables, IDA PMID:11929872; IDA PMID:17006645; IEA; IBA
